# MAP2K6 (mitogen-activated protein kinase kinase 6)

Organism: Homo sapiens
Source: KEA3, PIPs library
Content: binding partners predicted by PIPs

Interacting proteins (15):
CALM2, CGA, FOS, FOSL2, JAK2, NFKBIA, NR4A1, NR4A2, PDGFRB, POLR2A, PSMA5, RAB5A, RAB5B, TXK, ZAP70
